Set: PMC6077722-pnas.1722617115.sd07.xlsx-CSK Suppressed Signature genes-Gene CSK
Species: Homo sapiens
Database: Enrichr library Rummagene kinases
Study: PMC6077722
Set type: gene sets mined from supplementary tables of open-access papers
Resource: https://rummagene.com/

Genes (285):
ACER3 GPATCH4 STARD4 MKI67 FERMT2 HOXC8 ANP32E RACGAP1 TMPO SRPK1 IFI44L SGO2 CCNB1 KIF4A PTGS2 STON2 ATAD2 WDR72 RTKN2 ITGB8 ARMCX4 ASPM LMNB1 MCMBP CCNB2
PKD1L1 RUMY2 CHN1 DDIAS SUV39H2 SASS6 ELOVL7 DOCK10 RFC3 TENT5C HSPH1 ESRRG GDPD1 TIPIN SCD RAI14 PPARGC1B XAF1 DSCC1 SLC16A1 CDC6 PDE4D LRP12 SLC35G1 CEP55
ZWILCH DUSP4 KIF18B PPAT CENPF RUMY1 HSP90AA1 SACK1D SEMA6D BUB1B GALNT7 GCLC FGD6 NCAPD3 SKA3 CXADR UBE2C LBR SGO1 SH3PXD2A CDCA2 CIT MED12L DIAPH3 FANCB
NCAPG2 RIGI ZBTB2 KIF24 RRP1B PRIMA1 DLGAP5 NEK2 ECT2 DNMT1 CA12 MARK1 FARSB GMNN KIF23 SMARCA1 STIL DEPDC1B PLK4 E2F8 GAS2L3 NPL TTK ADAT2 SPRY4
TRIM2 CDK1 MELK NUCLEOLIN NCAPH SERPINE2 ZNF365 HERC6 SLC25A13 ESCO2 FOXM1 NT5C2 FLVCR1 NDC80 SKA2 THBS1 NDC1 TTC13 NUSAP1 NCAPG TRIM59 BMAL2 CLCN5 EIF2AK2 OSBPL6
SOWAHC CNTNAP2 HMGB2 TIAM1 KNSTRN TOP2A MCM8 NFIA BUB1 KIF20B SCML2 PUS7 CIP2A TTF2 AKAP12 TLDC2 KCNMA1 PLSCR1 RUMY3 PCLAF HSP90AA4P KIF15 PARP14 ONECUT2 LIMCH1
HJURP HASPIN DDX60 CENPI BMPR1B ADAR RAPGEF5 CENPU NOLC1 KIF20A SERTAD2 STAT1 KMT5A FRY MTHFD1 TPX2 DDX21 ORC6 ARL4C ARHGAP11A NMU ORC1 RBBP8 IFIT2 POLE2
SPAG5 FKBP5 ZNF367 UBASH3B PRDM5 MCM4 EFNA5 CLSPN GCNT2 ETV5 GFOD1 WDR76 NUF2 COL27A1 SPDL1 AP1S3 SLC39A14 RSAD2 IFI44 ABCC4 LYAR OAS3 SLC18B1 ERCC6L PRKDC
ANLN AURKA OAS2 NEIL3 HMGCS1 LRR1 HELLS UTP20 CCNA2 GFM1 PRR11 HMMR CDCA3 MCM10 TGFBR3 CENPE CHRNA5 SAMHD1 PBK GNB3 DUSP6 MOCOS CBFB TICRR RUMY4
RAD51AP1 EHF KIF4B TNIK PYGO1 IFIH1 KIF11 LCTL SMC4 KIF18A CPSF2 MBNL3 PRC1 BRCA1 GTSE1 DENND5B MFSD2A BORA STRIP2 SP110 FNIP2 KIF14 SERPINB5 PARP9 DEPDC1
DTX3L CADPS2 POLA1 PIF1 HMGB1 ADAMTS6 SPRED2 SHCBP1 SKA1 TP63 EXO1 ARSB PTCHD1 PSMD1 KANK1 DBF4 SLC16A10 KPNA2 KNL1 CKAP2L GNAI1 ENC1 SCLT1 TRIP13 GINS1
POLQ TMC7 MCM6 PNPT1 FANCD2 TAF1A NUP205 IFIT3 B4GALT6 CCT5
